Organism: Mus musculus
Source: TFLink, small- and large-scale evidence

Targets (20):
Bax, Bbc3, Cables1, Casp8ap2, Cdkn1a, Cdkn1c, E2f1, Foxo3, Gls2, Hey2, Itch, Mdm2, Ngfr, Nr3c1, Pdgfrb, Pmaip1, Psrc1, Pten, Tpt1, Trp53

Transcription factor: Tp73 (transformation related protein 73)
